Organism: Aspergillus nidulans FGSC A4
Source: Gene Ontology annotations
Aspect: biological process
Evidence codes: IBA biological aspect of ancestor; IEA electronic annotation

Genes annotated directly (3):
- ANIA_05494 (serine/threonine protein kinase chkA): involved in, IEA
- ANIA_07563 (protein chkC): involved in, IBA
- ANIA_07737 (serine/threonine protein kinase mek1): involved in, IBA

Further genes annotated to more specific terms (12):
- ANIA_00556 (MRX complex nuclease subunit)
- ANIA_00872 (DNA replication initiation factor CDC45)
- ANIA_03372 (protein scaA)
- ANIA_03450 (serine/threonine protein kinase CDC7)
- ANIA_03619 (MRX complex DNA-binding subunit)
- ANIA_04571 (uncharacterized protein)
- ANIA_06044 (cyclin-dependent serine/threonine protein kinase npkA)
- ANIA_06616 (protein nuvG)
- ANIA_06878 (uncharacterized protein)
- ANIA_06896 (BRCT domain protein)
- ANIA_08876 (putative cell cycle checkpoint protein Rad17)
- mus81

GO term: mitotic DNA damage checkpoint signaling
A signal transduction process involved in mitotic DNA damage checkpoint.
Identifier: GO:0044773
Synonyms: intracellular signaling cascade involved in mitotic DNA damage checkpoint; mitotic DNA damage checkpoint; signal transduction involved in mitotic DNA damage checkpoint
Parent terms: is a DNA damage checkpoint signaling; is a mitotic DNA integrity checkpoint signaling
Child terms with annotated genes: mitotic G2 DNA damage checkpoint signaling (5); mitotic intra-S DNA damage checkpoint signaling (9)
